FAM211B
Homo sapiens, miEAA, NPInter mature

microRNAs (3):
hsa-miR-296-3p, hsa-miR-744-3p, hsa-miR-760
